Hypouricemia
Homo sapiens, Enrichr library DisGeNET

Set type: genes associated with a disease
Resource: https://www.disgenet.org

Genes (10):
SLC22A12, MOCS1, XDH, PNP, SLC2A2, SLC2A6, MOCS2, HNF4A, SLC2A9, MOCOS
